Relations of Homo sapiens ARMH4 in MSigDB transcription factor motif sets, through Pathway Commons

ARMH4 has its expression controlled by FOXO4; MSX1; PGR; PITX2; POU2F1; SREBF1.